# regulation of resting membrane potential

Organism: Homo sapiens
Source: Harmonizome dataset GO Biological Process Annotations 2025
Set type: biological process
Association: gene-biological process associations from curated gene annotations
Measurement: association by literature curation

Any process that modulates the establishment or extent of a resting potential, the electrical charge across the plasma membrane, with the interior of the cell negative with respect to the exterior. The resting potential is the membrane potential of a cell that is not stimulated to be depolarized or hyperpolarized. (Gene Ontology, GO_0060075)

Genes (8):
ATP1A3 KCNJ2 KCNK1 KCNK13 KCNK5 KCNK9 NALCN TREM2

Link: http://amigo.geneontology.org/amigo/term/GO:0060075
